# regulation of vesicle fusion (GO:0031338)

Organism: Homo sapiens
Source: miEAA, GO Annotations indirect mature

microRNAs (16):
- hsa-miR-125a-5p
- hsa-miR-125b-5p
- hsa-miR-1972
- hsa-miR-3190-5p
- hsa-miR-345-3p
- hsa-miR-383-5p
- hsa-miR-4319
- hsa-miR-4650-5p
- hsa-miR-4701-5p
- hsa-miR-4732-3p
- hsa-miR-4772-5p
- hsa-miR-5196-3p
- hsa-miR-588
- hsa-miR-670-5p
- hsa-miR-6749-3p
- hsa-miR-7113-3p
